Organism: Xenopus laevis
Source: Gene Ontology annotations
Aspect: biological process
Evidence codes: ISS sequence or structural similarity

Genes annotated directly (2):
- ntmt1.S (N-terminal Xaa-Pro-Lys N-methyltransferase 1 S homeolog): acts upstream of or within, ISS
- ntmt1.L (N-terminal Xaa-Pro-Lys N-methyltransferase 1 L homeolog): acts upstream of or within, ISS

GO term: N-terminal peptidyl-serine dimethylation
The dimethylation of the N-terminal serine of proteins to form the derivative N,N-dimethylserine.
Identifier: GO:0035572
Parent terms: is a N-terminal protein amino acid modification
